negative regulation of receptor guanylyl cyclase signaling pathway
Bos taurus, Gene Ontology annotations

Any process that decreases the rate, frequency or extent of receptor guanylyl cyclase signaling pathway.

Identifier: GO:0010754
Synonyms: negative regulation of cGMP-mediated signalling
Parent terms: is a negative regulation of signal transduction
Regulates: negatively regulates receptor guanylyl cyclase signaling pathway
Aspect: biological process
Evidence codes: IBA biological aspect of ancestor; IEA electronic annotation

Genes annotated directly (3):
- PDE11A (phosphodiesterase 11A): involved in, IBA
- PDE2A (phosphodiesterase 2A): involved in, IBA
- THBS1 (thrombospondin 1): involved in, IEA
